Organism: Schizosaccharomyces pombe
Source: PomBase single-locus phenotype annotations

Genes whose perturbation gives this phenotype (3):
- tea2 (kinesin family plus-end directed microtubule motor Tea2): tea2delta (deletion, microscopy) PMID:12007420
- blt1 (ubiquitin domain-like protein Blt1): blt1+ (wild_type, Overexpression, microscopy) PMID:31276301
- tea1 (cell end marker Tea1): tea1delta (deletion, microscopy) PMID:12007420

Further genes annotated to more specific terms (1):
cdc15

Phenotype: mislocalized protein distributed in cell cortex
A cell phenotype in which a protein is detected abnormally distributed throughout the cell cortex. The protein may normally be restricted to part of the cell cortex, or not normally located in the cell cortex at all.
Identifier: FYPO:0006636
Synonyms: mislocalised protein distributed in cell cortex; mislocalized protein distributed in cell cortex during vegetative growth
Parent terms: is a mislocalized protein during vegetative growth
Child terms with annotated genes: mislocalized protein distributed in cell cortex during mitotic interphase (1)
